# N,N-Dipropyl-5-carboxamidotryptamine maleate

Organism: Homo sapiens
Source: DSigDB
Evidence: PubChem bioassay activity

Targets (1):
- KCNH2 (potassium voltage-gated channel subfamily H member 2): Potency 6.3096 uM
